Organism: Bos taurus
Source: Gene Ontology annotations
Aspect: biological process
Evidence codes: IEA electronic annotation

Genes annotated directly (1):
- COL1A1 (collagen type I alpha 1 chain): involved in, IEA

Further genes annotated to more specific terms (6):
AMELX AMELY ANKH FAM20A FAM20C STIM1

GO term: tooth mineralization
The process in which calcium salts are deposited into calcareous tooth structures such as dental enamel, dentin and cementum.
Identifier: GO:0034505
Synonyms: tooth calcification
Parent terms: is a biomineral tissue development; is a animal gross anatomical part developmental process; part of odontogenesis
Child terms with annotated genes: enamel mineralization (5); cementum mineralization (1)
